Organism: Homo sapiens
Source: Harmonizome dataset HMDB Metabolites of Enzymes
Set type: metabolite
Association: protein-metabolite associations by manual literature curation
Measurement: association by literature curation

Genes (34):
- APOA1 (apolipoprotein A1)
- APOA4 (apolipoprotein A4)
- APOA5 (apolipoprotein A5)
- APOB (apolipoprotein B)
- APOC3 (apolipoprotein C3)
- APOE (apolipoprotein E)
- CD36 (CD36 molecule (CD36 blood group))
- CEL (carboxyl ester lipase)
- CES1 (carboxylesterase 1)
- CETP (cholesteryl ester transfer protein)
- CPT1A (carnitine palmitoyltransferase 1A)
- CPT1B (carnitine palmitoyltransferase 1B)
- CPT2 (carnitine palmitoyltransferase 2)
- DGAT1 (diacylglycerol O-acyltransferase 1)
- DGAT2 (diacylglycerol O-acyltransferase 2)
- LIPA (lipase A, lysosomal acid type)
- LIPC (lipase C, hepatic type)
- LIPE (lipase E, hormone sensitive type)
- LIPF (lipase F, gastric type)
- LIPG (lipase G, endothelial type)
- LPL (lipoprotein lipase)
- MGLL (monoglyceride lipase)
- MOGAT1 (monoacylglycerol O-acyltransferase 1)
- MOGAT2 (monoacylglycerol O-acyltransferase 2)
- MOGAT3 (monoacylglycerol O-acyltransferase 3)
- MTTP (microsomal triglyceride transfer protein)
- P4HB (prolyl 4-hydroxylase subunit beta)
- PLB1 (phospholipase B1)
- PNLIP (pancreatic lipase)
- PNLIPRP1 (pancreatic lipase related protein 1)
- PNLIPRP2 (pancreatic lipase related protein 2 (gene/pseudogene))
- PNPLA3 (patatin like domain 3, 1-acylglycerol-3-phosphate O-acyltransferase)
- PNPLA4 (patatin like domain 4, phospholipase and triacylglycerol lipase)
- SLC27A1 (solute carrier family 27 member 1)

Set: TG(18:1(11Z)/22:2(13Z,16Z)/24:1(15Z))
Link: http://www.hmdb.ca/metabolites/HMDB49497
